# CREB3L3 (cAMP responsive element binding protein 3 like 3)

Organism: Homo sapiens
Source: ChEA3 tissue library, prostate
Content: genes co-expressed with the factor in samples of this tissue

Co-expressed genes (299):
APCS, BPIFA4P, TM4SF4, TF, APOC3, RP11-16E18.1, CPB2, SLC26A7, APOH, LBP, HP, F9, VTN, FABP1, APOA2, CRP, ALDOB, ACTL6B, RBP4, RP4-608O15.3, TFAP2B, AHSG, ITIH1, FGG, FABP7,
CDH17, C9, FGB, PGGHG, ST18, APOC4-APOC2, CFHR2, FGL1, FGA, AFM, SCRT1, GC, C8A, SERPINA1, ADGRG2, F2, KNG1, ITIH3, ITIH2, HPX, SI, PLG, SNAP25, BAAT, SERPINC1,
SCRT2, TAT, C3P1, PCK1, CPLX2, HAL, AMBP, HILPDA, ANGPTL8, OTC, IGFBP1, ITIH4, PROC, CYP3A4, SLC25A47, CNTFR, SDS, CCDC74B, CYP2C8, GYS2, HAO1, NRBP2, SLC22A7, ZNF623, SCGB1D1,
PAH, APOA5, STAC2, SERPINA6, APOA4, RP11-690G19.4, SLC2A2, C4BPA, UGT1A3, APOB, ORM2, SLCO1B1, BPIFB2, APOC2, CYP8B1, FOXJ1, WDR97, CFHR5, TPD52, CCDC74A, ASGR2, SYBU, IGHV3-22, SCGB1D2, RP11-404G16.2,
MUC16, PRKCG, UNC13A, ARHGAP39, SAA4, PRAP1, HPD, KIFC2, OTUD6B, TRAM1, ARG1, RP11-771F20.1, G6PC1, RUNDC3A, GDAP1, AADAC, SLCO5A1, GFUS, SERPINA4, E2F5, PKHD1, ABCB4, SGK2, C8B, EMC2,
MROH1, RP11-5A11.1, AGT, AR, LPA, TMEM179, SEZ6, RP11-191H23.1, KCNH6, RP11-5A11.2, LRRCC1, AZIN1, MTSS1, PRODH2, TFR2, TTR, AGXT, SLC28A1, ASIC3, ATP6V1C1, DSCAM, MAT1A, CTNNA2, LPL, CH507-152C13.3,
GAPDHP38, SERPINA11, TM4SF5, PPP1R16A, FOXA3, RP4-799G3.2, C4B, CPS1, HRG, MOGAT2, CFC1, INS-IGF2, PDIA2, AKR1C4, FOXN4, RNF139, CRYAA, PALM2AKAP2, DNAI1, MBL2, SLC17A4, ABCC8, ADCK5, HSF1, PRLR,
OPLAH, FYTTD1P1, LRRC14, BMP10, MTCL3, STAU2, PPP1R1A, BSN, TATDN1, CXCL9, GCGR, EBAG9, VLDLR, USP51, SOCS2P1, MRPS28, SLC43A3, VGF, KIAA0319, F11, SLFN13, ZC3H3, CPSF1, GMPR, NRBF2P1,
XKR7, KRTAP3-3, CP, CA9, NDUFB9, CRYAB, SCGB2A1, NR1H4, C6, RIMS2, RTP3, MAGEH1, POLR2K, ST6GAL1, PUDPP1, ODAD1, NID1, RLN3, KRT8P43, SERPINF2, CCDC102B, CTNND2, C4A, CADPS, RIMBP2,
ATP1A3, ZNF707, LHFPL4, SLC25A32, LRRC31, TNIK, RNF19A, C3, SHARPIN, RBIS, SYCP2, RECQL4, SCRIB, APOE, CFHR1, A1CF, FAM234B, CEP44, HNF4G, CHST9, GLYATL1P2, SORL1, LRTM2, ACAA2, PAQR4,
INSM2, CYP4B1, ABCB11, SCG3, ASRGL1, PLIN2, ZFTRAF1, CD300A, NRCAM, MGAT3, MAPT, RAPGEF5, LACTB2, ACSBG1, CACNA1G, TRBV7-9, COL4A1, CYP4A11, BAIAP2L1, VEGFA, SIGLEC18P, NAPB, TMEM63C, FBXO8, WHRN,
PPFIA4, VPS28, NOS1AP, PPARGC1A, SOAT1, RP11-115P21.1, ADM, MAF1, FAM110B, TIGD5, PLEKHG4B, DNER, PCDHA7, PHF8, ASGR1, TMEM65, SYP, TBC1D3, MMP11, KCNH4, CCDC92B, MDK, PUF60, ATF5
